PALB2
Homo sapiens, miEAA, TransmiR Transcription factors precursor

microRNAs (2):
- hsa-mir-4485
- hsa-mir-5087
